GO term: cortical microtubule, transverse to long axis
Species: Arabidopsis thaliana
Database: Gene Ontology annotations
Description: Arrays of microtubules underlying and connected to the plasma membrane, in the cortical cytosol, oriented mainly with their axes transverse to the long axis of the cell (and root in plants). In plants it influences the direction of cellulose microfibril deposition.
Identifier: GO:0010005
Parent terms: is a cortical microtubule
Aspect: cellular component
Evidence codes: IBA biological aspect of ancestor; IDA direct assay; IEA electronic annotation

Genes annotated directly (9):
- CDC2 (cell division control 2): located in, IDA PMID:9428718
- CESA6 (cellulose synthase 6): colocalizes with, IDA PMID:16627697
- EB1a (microtubule end binding protein EB1A): located in, IDA PMID:14557818; IEA
- EB1B (end binding protein 1B): located in, IDA PMID:14557818; IEA
- MAP65-1 (microtubule-associated proteins 65-1): located in, IDA PMID:15908607
- MAP70-1 (microtubule-associated proteins 70-1): is active in, IBA | located in, IDA PMID:15860013
- RIC1 (ROP-interactive CRIB motif-containing protein 1): located in, IDA PMID:15766531
- SPR1 (spiral1): is active in, IBA | located in, IDA PMID:15155883
- TOR1 (ARM repeat superfamily protein): is active in, IBA | located in, IDA PMID:15324671

Genes annotated directly: is active in, IBA (9):
- SP1L1 (SPIRAL1-like1)
- MAP70-4 (microtubule-associated proteins 70-4)
- AT1G50890 (ARM repeat superfamily protein)
- SP1L3 (SPIRAL1-like3)
- SP1L4 (SPIRAL1-like4)
- MAP70-3 (microtubule-associated proteins 70-3)
- MAP70-2 (microtubule-associated proteins 70-2)
- SP1L2 (SPIRAL1-like2)
- SP1L5 (SPIRAL1-like5)
